Organism: Homo sapiens
Source: Harmonizome dataset Pathway Commons Protein-Protein Interactions
Set type: interacting protein
Association: protein-protein associations from low-throughput or high-throughput protein-protein interaction data
Measurement: association by data aggregation

Genes (9):
CALM1, CSNK2A1, CSNK2A2, ELSPBP1, ID1, ID2, ID3, MDFI, TCF3

Gene set: MYF5
myogenic factor 5.  (NCBI Entrez Gene Database, 4617)
Link: http://www.ncbi.nlm.nih.gov/gene/4617
